carnitine transmembrane transport
Xenopus tropicalis, Gene Ontology annotations

The directed movement of carnitine across a membrane.

Identifier: GO:1902603
Parent terms: is a carnitine transport; is a transmembrane transport
Child terms with annotated genes: (R)-carnitine transmembrane transport (2)
Aspect: biological process
Evidence codes: IBA biological aspect of ancestor

Genes annotated directly (2):
- slc25a20 (solute carrier family 25 (carnitine/acylcarnitine translocase), member 20): involved in, IBA
- slc25a20l (solute carrier family 25 (carnitine/acylcarnitine translocase), member 20, gene 2): involved in, IBA

Further genes annotated to more specific terms (2):
slc6a14, slc6a14.2
